# glyoxylate metabolic process

Organism: Pseudomonas aeruginosa PAO1
Source: Gene Ontology annotations
Aspect: biological process
Evidence codes: IBA biological aspect of ancestor; IEA electronic annotation

The chemical reactions and pathways involving glyoxylate, the anion of glyoxylic acid, HOC-COOH.

Genes annotated directly (3):
- PA0550 (hypothetical protein): involved in, IBA
- PA1500 (2-hydroxy-3-oxopropionate reductase): involved in, IEA
- PA1501 (hypothetical protein): involved in, IBA

Further genes annotated to more specific terms (4):
- aceA (isocitrate lyase)
- aceK (bifunctional isocitrate dehydrogenase kinase/phosphatase)
- gcl (glyoxylate carboligase)
- glcB (malate synthase G)

Identifier: GO:0046487
Synonyms: glyoxylate metabolism
Parent terms: is a aldehyde metabolic process; is a monocarboxylic acid metabolic process
Child terms with annotated genes: glyoxylate cycle (3); glyoxylate catabolic process (2)
